Organism: Homo sapiens
Source: Enrichr library PFOCR Pathways 2023
Set type: genes read from a pathway figure of a published paper
Resource: https://pfocr.wikipathways.org/

Genes (13):
- AHR (aryl hydrocarbon receptor)
- CCL21 (C-C motif chemokine ligand 21)
- CCL21A
- CCL21B
- CCL21D
- CXCL13 (C-X-C motif chemokine ligand 13)
- GM10591
- GM13304
- IL22 (interleukin 22)
- IL22B
- LTA (lymphotoxin alpha)
- LTBR (lymphotoxin beta receptor)
- MYD88 (MYD88 innate immune signal transduction adaptor)

Gene list: PMC3999173 F2
Study: PMC3999173
